Organism: Brugia malayi
Source: WormBase anatomy annotations

Genes expressed here (1):
- Bma-dpy-18.2 (Uncharacterized protein): WBPaper00005678

Structure: hyp6
Cylindrical hypodermal syncytium in head
Identifier: WBbt:0004679
Parent terms: is a hypodermal cell; is a syncytium; part of anterior hypodermis
